# TG(20:5(5Z,8Z,11Z,14Z,17Z)/18:3(9Z,12Z,15Z)/20:5(5Z,8Z,11Z,14Z,17Z))[iso3]

Organism: Homo sapiens
Source: Harmonizome dataset HMDB Metabolites of Enzymes
Set type: metabolite
Association: protein-metabolite associations by manual literature curation
Measurement: association by literature curation

Genes (26):
APOC2 CEL CES1 DGAT1 DGAT2 GPAT3 LIPC LIPE LIPF LIPG LPL MGLL MOGAT1 MOGAT2 MOGAT3 MTTP P4HB PLB1 PLIN4 PNLIP PNLIPRP1 PNLIPRP2 PNLIPRP3 PNPLA2 PNPLA3
PNPLA4

Link: http://www.hmdb.ca/metabolites/HMDB10539
